Organism: Homo sapiens
Source: Harmonizome dataset PFOCR Pathway Figure Associations 2023
Set type: pathway

Genes (8):
C3, C4A, C4B, C9, CD59, CR1, MASP2, SERPING1

Set: PMC2882188__F3
Complement cascade (Pathway Figure Optical Character Recognition, )
Study: PMC2882188
Link: https://pfocr.wikipathways.org/figures/PMC2882188__F3.html
